# L-threonine degradation

Organism: Homo sapiens
Source: Biocyc, Enrichment Map gene sets

Genes (6):
DBT, SDS, SDSL, BCKDHA, DLD, BCKDHB

Identifier: PWY66-428
